GO term: condensed nuclear chromosome
Species: Xenopus laevis
Database: Gene Ontology annotations
Description: A highly compacted molecule of DNA and associated proteins resulting in a cytologically distinct nuclear chromosome.
Identifier: GO:0000794
Parent terms: is a nuclear chromosome; is a condensed chromosome
Child terms with annotated genes: checkpoint clamp complex (3); synaptonemal structure (3)
Aspect: cellular component
Evidence codes: IEA electronic annotation; ISS sequence or structural similarity

Genes annotated directly (2):
- chek1.S (checkpoint kinase 1 S homeolog): located in, ISS
- shoc1.L (shortage in chiasmata 1 L homeolog): located in, IEA

Further genes annotated to more specific terms (6):
- ccnb1ip1.L (cyclin B1 interacting protein 1, E3 ubiquitin protein ligase L homeolog)
- hus1.L (HUS1 checkpoint clamp component L homeolog)
- rad9a.L (RAD9 checkpoint clamp component A L homeolog)
- rad9b.L (RAD9 checkpoint clamp component B L homeolog)
- rnf212b.L (ring finger protein 212B L homeolog)
- syce2.L (synaptonemal complex central element protein 2 L homeolog)
